Organism: Mus musculus
Source: Alliance of Genome Resources curated wild-type expression
Aspect: anatomical structure

Genes expressed here (32):
- Atp7a (ATPase, copper transporting, alpha polypeptide): (TS28, northern) PMID:8082762
- Ccn2 (cellular communication network factor 2): (TS23, immunohistochemistry) PMID:29031500; (TS22, RNA in situ) PMID:29031500; 2 more
- Ahr (aryl-hydrocarbon receptor): (TS26, immunohistochemistry) PMID:29031500; (TS23, immunohistochemistry) PMID:29031500
- Isx (intestine specific homeobox): (TS23, RNA in situ) PMID:16971476
- Shh (sonic hedgehog signaling molecule): (TS24, RNA in situ) PMID:29031500; (TS21, RNA in situ) PMID:29031500; 2 more
- Sema3c (sema domain, immunoglobulin domain (Ig), short basic domain, secreted, (semaphorin) 3C): (TS24, RNA in situ) PMID:29031500; (TS21, RNA in situ) PMID:29031500; 2 more
- Sox6 (SRY (sex determining region Y)-box 6): (TS26, immunohistochemistry) PMID:29031500
- Bmp7 (bone morphogenetic protein 7): (TS22, RNA in situ) PMID:29031500
- Tgfbr2 (transforming growth factor, beta receptor II): (TS20, immunohistochemistry) PMID:29031500
- Gclc (glutamate-cysteine ligase, catalytic subunit): (TS24, RNA in situ) PMID:11933164
- Itga6 (integrin alpha 6): (TS22, RNA in situ) PMID:29031500
- Fgfr1 (fibroblast growth factor receptor 1): (TS23, immunohistochemistry) PMID:29031500; (TS26, immunohistochemistry) PMID:29031500
- Sirt1 (sirtuin 1): (TS22, immunohistochemistry) PMID:21054562
- Cxcl12 (C-X-C motif chemokine ligand 12): (TS20, immunohistochemistry) PMID:29031500; (TS26, immunohistochemistry) PMID:29031500; 1 more
- Bmp6 (bone morphogenetic protein 6): (TS24, RNA in situ) PMID:29031500
- Cxcr4 (C-X-C motif chemokine receptor 4): (TS26, immunohistochemistry) PMID:29031500; (TS20, immunohistochemistry) PMID:29031500; 1 more
- Acvr2a (activin receptor IIA): (TS21, RNA in situ) PMID:29031500; (TS24, RNA in situ) PMID:29031500
- Sema3b (sema domain, immunoglobulin domain (Ig), short basic domain, secreted, (semaphorin) 3B): (TS24, RNA in situ) PMID:29031500; (TS22, RNA in situ) PMID:29031500
- Tff3 (trefoil factor 3, intestinal): (TS22, immunohistochemistry) PMID:28485250
- Acvr1 (activin A receptor, type 1): (TS26, immunohistochemistry) PMID:29031500
- Inha (inhibin alpha): (TS23, immunohistochemistry) PMID:29031500; (TS26, immunohistochemistry) PMID:29031500
- Ihh (Indian hedgehog): (TS22, RNA in situ) PMID:29031500
- Igf2 (insulin-like growth factor 2): (TS19, RNA in situ) PMID:29031500; (TS24, RNA in situ) PMID:29031500; 2 more
- Edn1 (endothelin 1): (TS22, RNA in situ) PMID:29031500
- Slitrk3 (SLIT and NTRK-like family, member 3): (TS26, immunohistochemistry) PMID:29031500; (TS23, immunohistochemistry) PMID:29031500
- Chrd (chordin): (TS23, RNA in situ) PMID:10767089
- Bmp4 (bone morphogenetic protein 4): (TS22, RNA in situ) PMID:29031500
- Dst (dystonin): (TS22, RNA in situ) PMID:11514586
- Tgfbr1 (transforming growth factor, beta receptor I): (TS22, RNA in situ) PMID:29031500
- Efna4 (ephrin A4): (TS19, RNA in situ) PMID:29031500; (TS24, RNA in situ) PMID:29031500; 2 more
- Tgfb2 (transforming growth factor, beta 2): (TS20, immunohistochemistry) PMID:29031500; (TS23, immunohistochemistry) PMID:29031500; 1 more
- Fgf1 (fibroblast growth factor 1): (TS20, immunohistochemistry) PMID:29031500; (TS23, immunohistochemistry) PMID:29031500; 1 more

Structure: gut mucosa
Identifier: EMAPA:38019
Parent terms: is a alimentary system mucosa; part of gut
